Organism: Homo sapiens
Source: Harmonizome dataset GO Biological Process Annotations 2025
Set type: biological process
Association: gene-biological process associations from curated gene annotations
Measurement: association by literature curation

Genes (53):
- SIRT1 (sirtuin 1)
- TBC1D10B (TBC1 domain family member 10B)
- EFNA5 (ephrin A5)
- NGEF (neuronal guanine nucleotide exchange factor)
- ARHGEF5 (Rho guanine nucleotide exchange factor 5)
- PLXNB2 (plexin B2)
- EPHA5 (EPH receptor A5)
- ARHGAP44 (Rho GTPase activating protein 44)
- DAB2IP (DAB2 interacting protein)
- EPHA1 (EPH receptor A1)
- WRN (WRN RecQ like helicase)
- RAB3GAP1 (RAB3 GTPase activating protein catalytic subunit 1)
- OAS3 (2'-5'-oligoadenylate synthetase 3)
- RABGAP1 (RAB GTPase activating protein 1)
- POPDC1 (popeye domain cAMP effector 1)
- FGD4 (FYVE, RhoGEF and PH domain containing 4)
- ITGB1BP1 (integrin subunit beta 1 binding protein 1)
- EPHB3 (EPH receptor B3)
- VAV2 (vav guanine nucleotide exchange factor 2)
- CAMK2A (calcium/calmodulin dependent protein kinase II alpha)
- CDK5RAP3 (CDK5 regulatory subunit associated protein 3)
- PPP1R17 (protein phosphatase 1 regulatory subunit 17)
- OAS1 (2'-5'-oligoadenylate synthetase 1)
- NPM1 (nucleophosmin 1)
- FGD5 (FYVE, RhoGEF and PH domain containing 5)
- RASIP1 (Ras interacting protein 1)
- APOA1 (apolipoprotein A1)
- RAB3GAP2 (RAB3 GTPase activating non-catalytic protein subunit 2)
- PTK2 (protein tyrosine kinase 2)
- FGD1 (FYVE, RhoGEF and PH domain containing 1)
- EPHA3 (EPH receptor A3)
- FGD6 (FYVE, RhoGEF and PH domain containing 6)
- TBC1D15 (TBC1 domain family member 15)
- FGD2 (FYVE, RhoGEF and PH domain containing 2)
- SERPINA5 (serpin family A member 5)
- VAV3 (vav guanine nucleotide exchange factor 3)
- SIPA1L1 (signal induced proliferation associated 1 like 1)
- RAP1GAP (RAP1 GTPase activating protein)
- FGD3 (FYVE, RhoGEF and PH domain containing 3)
- PROM2 (prominin 2)
- ADAP1 (ArfGAP with dual PH domains 1)
- REPS1 (RALBP1 associated Eps domain containing 1)
- EPHA4 (EPH receptor A4)
- ATP5IF1 (ATP synthase inhibitory factor subunit 1)
- PDE3A (phosphodiesterase 3A)
- RAPGEF6 (Rap guanine nucleotide exchange factor 6)
- RDX (radixin)
- GPR137B (G protein-coupled receptor 137B)
- NTRK2 (neurotrophic receptor tyrosine kinase 2)
- CRK (CRK proto-oncogene, adaptor protein)
- VAV1 (vav guanine nucleotide exchange factor 1)
- SOD1 (superoxide dismutase 1)
- PRKG1 (protein kinase cGMP-dependent 1)

Gene set: regulation of hydrolase activity
Any process that modulates the frequency, rate or extent of hydrolase activity, the catalysis of the hydrolysis of various bonds, e.g. C-O, C-N, C-C, phosphoric anhydride bonds, etc. Hydrolase is the systematic name for any enzyme of EC class 3. (Gene Ontology, GO_0051336)
Link: http://amigo.geneontology.org/amigo/term/GO:0051336
